# T56-Vastus-Lateralis Consensus

Organism: Rattus norvegicus
Source: Enrichr library MoTrPAC 2023
Set type: genes responding to endurance training in rat tissues
Resource: https://motrpac-data.org/

Genes (761):
2310002L09Rikl, AABR07004100.1, AABR07005775.1, AABR07005844.1, AABR07014550.1, AABR07015057.1, AABR07015078.2, AABR07015081.2, AABR07025277.1, AABR07025284.1, AABR07030501.1, AABR07030527.1, AABR07035375.1, AABR07036007.1, AABR07054639.1, Abca8a, Abca9, Abcb9, Abhd2, Abl1, Abra, AC132720.2, Acaca, Acads, Acadsb,
Acadvl, Ache, Acot13, Acox2, Acsl1, Actn2, Actn3, Adam1a, Adamts20, Adamtsl4, Adamtsl5, Adgrb2, Adgrf5, Adgrg1, Adgrl4, Adhfe1, Aff4, Agfg2, Agtpbp1, Aig1, Akr1e2, Akt2, Aldh2, Alkbh3, Amotl1,
Ampd1, Ank1, Ankrd40, Anks1a, Apln, Aplnr, Apol9a, Arcn1, Arhgef15, Arhgef25, Art1, Art5, Asb16, Aspm, Atf5, Atp1b1, Atp1b2, Atp1b3, Atp2b1, Atp5f1a, Atp5f1c, Atp5f1d, Atp5mc1, Atp5mc3, Atp5mf,
Atp5pb, Atp5pd, Atp5pf, Atp5po, Atp6v1g2, Atpaf2, Axin2, AY172581.9, Bach1, Bcat2, Bckdk, Bcl6b, Bnip1, Bola3, Bpgm, Btg2, Bzw1, C17h6orf62-ps1, C19h1orf198, C1h19orf33, C5h8orf88, C8h3orf18, Ca2, Cabcoco1, Cacna1a,
Cacna2d1, Calm1, Calm2, Calr, Camk2a, Card19, Caskin2, Casp7, Casq1, Cav1, Cavin4, Cbr1, Cbr1l2, Cc2d2a, Ccdc8, Ccdc9b, Ccng1, Cd24, Cd36l1, Cd38, Cd55, Cd9, Cda, Cdc42, Cdh5,
Cdk5rap1, Cenpb, Cenpf, Cep290, Cfi, Chchd1, Chchd3, Chd7, Churc1, Ciapin1, Cib2, Cilp, Cimap1d, Cited4, Ckmt1, Ckmt2, Cldn12, Cldnd1, Clec11a, Cltc, Clu, Cmtm8, Cnksr1, Coa5, Col11a1,
Col1a1, Col5a1, Col5a2, Col6a1, Col6a6, Col8a2, Coq3, Coq7, Coq8a, Coq9, Coro6, Cox15, Cox17, Cox4i1, Cox5a, Cox5b, Cox6b1, Cox6c, Cox7a1, Cox7a2-ps2, Cox7b, Cox7c, Cox8b, Coxfa4, Cpa1,
Cat, Crb1, Crim1, Cs, Cst3, Ctdsp1, Cxcl12, Cycs-ps9, Cyld, Cyp4f18, Dact2, Dapk1, Dbi, DDIT4L2, Des, Det1, Dglucy, Dhrs11, Dicer1, Dipk1b, Dld, Dlgap4, Dlst, Dmac2l, Dmd,
Dnaja1, Dnaja4, Dnajb4, Dnajc15, Dnase1l1, Dock4, Dolk, Dusp1, Dusp22, Dusp29, Dusp7, Ecm2, Eef2k, Efr3b, Egr1, Eif4e3, Ell2, Emc7, Emcn, Emilin3, Emp3, Endog, Epas1, Hlf, Epb41l4a, Ephx1,
Erbb2, Esam, Espl1, Etfa, Etfb, Exoc3l4, Exoc4, Eya2, F2, Fabp4, Fam151a, Fbln1, Fbn1, Fbp2, Fbxo44, Fcgrt, Fcmr, Fem1c, Fgd5, Fgfr4, Fhl1, Fhl2, Fibin, Fitm2, Flnc,
Flt1, Flt4, Fmo3, Fndc5, Fos, Foxn3, Fut8, Fxyd1, Fxyd6, Fzd4, Gabrr1, Gbe1, Gdap1, Gdf11, Ghitm, Git1, Glul, Gng5-ps3, Gnpat, Got1, Got2, Gpcpd1, Gpd1, Gpd1l, Gpi,
Gpr88, Gprc5b, Gpt, Gpt2, Gpx1, Gpx4, Grb10, Gskip, Gsta1, Gsta4, Gstm2, Gsto1, Habp4, Hacd1, Hagh, Haus1, Haus8l2, Hbegf, Hecw2, Herc6, Herpud1, Hhatl, Hint2, Hivep2, Hk2, Hmgn2-ps4,
Hnrnph1, Hnrnpul2, Hras, Hsc70-ps1, Hsc70-ps2, Hsp90aa1-ps17, Hsp90b1, Hspa12b, Hspa4l, Hspa5, Hspa8, Hspb1, Hspb6, Hspb8, Htra2, Hyal1, Hypk, Idh2, Idh3b, Ier3, Ifi27l2a, Ifrd1, Igsf10, Il4r, Il6r,
Impa2, Inpp5a, Iqgap2, Iqgap3, Iqsec2, Iscu, Itga4, Itga6, Itm2a, Jam2, Jph1, Jph2, Jup, Kcnma1, Kcnn3, Kcnq5, Kgd4, Kiaa2012, Kif1b, Kif22, Klhdc3, Klhl31, Klhl40, Klkb1, Mafa,
Ky, Lamb2, Lamb3, Ldb3, Ldha, Ldhal1, Ldlr, Lgi3, Lims2, Lipe, Lipg, Litaf, LOC102546683, LOC103690114, Med14, LOC691427, Lox, Lpl, Lsmem1, Ltbp2, Ltc4s, Lvrn, Lyplal1, Map1lc3a, Map7d2,
Mapk6, Mapt, Maz, Mb, Mbnl1, Mcee, Mcf2l, Mcpt1l1, Mdh1, Me1, Medag, Megf10, Meox1, Metap1, Mfap2, Mfge8, Mgrn1, Mgst3, Micos13, Mims1, Mki67, Mlec, Mllt11, Mllt3, Mlycd,
Mmrn2, Mpc1, Mpc2, Mpp7, Mrc1, Mrpl12, Mrpl38, Mrpl4, Mrpl40, Mrpl44, Mrpl45, Mrpl57, Mrps34, Mrrf, Mrtfa, Ms4a4a, Msrb3, mt-Atp6, mt-Atp8, mt-Co1, mt-Co2, mt-Co3, mt-Cytb, mt-Nd1, mt-Nd2,
mt-Nd3, mt-Nd4, mt-Nd4l, mt-Nd5, mt-Nd6, Mtch2, Mtrfr, Mtus1, Mybpc1, Myl1, Myl11, Myl6bl1, Mylk, Mylk2, Myo10, Myrip, Myzap, Nbl1, Nceh1, Nckap1l, Ncs1, Ndrg1, Ndufa12, Ndufa2, Ndufa3,
Ndufa5, Ndufa6, Ndufa7, Ndufa9, Ndufab1, Ndufb10, Ndufb11, Ndufb4, Ndufb5, Ndufb6, Ndufb7, Ndufb8, Ndufb9, Ndufc1, Ndufc2, Ndufs3, Ndufs4, Ndufs5, Ndufs6, Ndufs8, Ndufv1, Neb, Neurl1, Nexn, Nfasc,
Nherf2, Niban1, Nmrk2, Nnt, Nos3, Notch4, Npr2, Nr1d1, Nr4a3, Nr5a1, Nr6a1, Nrap, Nsmf, Nt5c2, Nuak1, Nudt13, Nudt8, Nxpe1, Olfml2a, Osbp2, Osbpl1a, Osbpl2, Osbpl3, Osbpl6, Oxct1,
P3h2, P4ha1, Pacs1, Pacsin3, Padi2, Palld, Palmd, Paqr4, Parp3, Pcmtd2, Pdcl3, Pde2a, Pdhb, Pdhx, Pdlim3, Per2, Pgk1, Pgm2l1, Phka1, Phkb, Phlda3, Phyh, Pik3cd, Pitpna, Pitx3,
Pkia, Pknox1, Pla2g12a, Pla2g2a, Plcd4, Plcl1, Plin3, Plpp3, Pmepa1, Pnpla2, Podxl, Popdc1, Popdc2, Ppip5k1, Ppm1b, Ppm1e, Ppp1r12c, Ppp1r1a, Ppp2r3a, Ppp3r1, Prc1, Prdm8, Prdx2, Prdx5, Prg4,
Prkag3, Prodh1, Prox1, Prpf6, Prss23, Prss46, Prxl2a, Pstpip2, Ptges3, Ptov1, Ptpn3, Ptpn4, Ptprb, Pvalb, Pwwp2a, Pwwp2b, Rab27a, Rab2a, Rabep2, Rac1, Ralbp1, Ralgapa2, Rangrf, Rapgef4, Rasl10b,
Rassf2, Raver2, Reep1, Rgma, Rhoq, Rhot2, Rhou, Rnaseh2a, Rnf213, Rnpep, Rorc, Ros1, Rpn2, Rpph1, Rps6, Rps6ka3, Rps6kb1, RT1-T24-4, Rtn4, Rtn4ip1, Ryr1, S100a6, Samm50, Sc5d, Scarb2,
Scd2, Scn4a, Scx, Sdhb, Sdr39u1, Sec14l1, Sec14l5, Selenos, Selenow, Sema3c, Sema6c, Serhl2, Serinc1, Sesn1, Setd7, Sez6l2, Sfrp4, Psap, Sh2b2, Sh3bgr, Sh3bp5, Sh3glb1, Shank3, Shisa4, Sipa1l2,
Six2, Slc16a1, Slc24a2, Slc25a11, Slc25a28, Slc25a3, Slc25a30, Slc25a51, Slc26a10, Slc2a4, Slc38a4, Slc49a4, Slc7a1, Slc8a3, Slco4a1, Sln, Smad3, Smarcc1, Smarcd3, Smc4, Smco1, Smpdl3b, Smpx, Smtn, Smtnl1,
Smtnl2, Sobp, Sod2, Sorbs2, Sorbs3, Sort1, Sox18, Spacdr, Spcs2, Spef1, Spock2, Srbd1, Srpk3, St14, St3gal5, St6galnac2, Stab1, Stard7, Stard8, Stbd1, Stim2, Stmp1, Ston2, Strbp, Stt3b,
Suox, Syngr1, Synj2, Sypl2, Szrd1, Tango2, Tars2, Tbc1d1, Tbkbp1, Tceal7, Tcf15, Tcn2, Tcta, Tdg, Tead4, Tenm2, Tgm4, Thrb, Tigar, Timm29, Tle4, Tln2, Tm6sf1, Tmbim1, Tmbim6,
Tmem109, Tmem120a, Tmem126a, Tmem196, Tmem233, Tmem25, Tmem41b, Tmem65, Tmod1, Tmtc1, Tnfrsf12a, Tnfrsf21, Tnmd, Tns1, Top2a, Tor3a, Tpi1, Tpi1l2, Tpm1, Tpmt, Trim47, Trip12, Tspan9, Tst, Ttc7a,
Ttc9, Tuba4a, Tubb6, Ubald2, Ubash3b, Ubd, Ube2d1, Uckl1, Uhmk1, Uqcc1, Uqcr10, Uqcr11, Uqcrb, Uqcrc1, Uqcrc2, Uqcrq, Usp25, Usp9x, Vcl, Vegfb, Vps13a, Wdr62, Wipf3, Wls, Xirp2,
Zbtb7b, Zfp36l2, Zfp397, Zfp46, Zfp503, Zfp827, Zfp91, Znf750, Zswim8
